Organism: Homo sapiens
Source: Gene Ontology annotations
Aspect: molecular function
Evidence codes: IBA biological aspect of ancestor; IDA direct assay; IEA electronic annotation

Genes annotated directly (1):
- PNLIPRP2 (pancreatic lipase related protein 2 (gene/pseudogene)): enables, IDA PMID:15287741; IDA PMID:17401110; IDA PMID:18702514; IDA PMID:20083229; 2 more

GO term: galactolipase activity
Catalysis of the reaction: a 1,2-diacyl-3-O-(beta-D-galactosyl)-sn-glycerol + 2 H2O = 3-beta-D-galactosyl-sn-glycerol + 2 a fatty acid + 2 H+.
Identifier: GO:0047714
Parent terms: is a lipase activity; is a carboxylic ester hydrolase activity
